# muscular dystrophy-dystroglycanopathy type B2

Organism: Drosophila melanogaster
Source: Alliance of Genome Resources disease annotations
Evidence codes: IEA electronic annotation

A muscular dystrophy-dystroglycanopathy type B that has material basis in homozygous or compound heterozygous mutation in the POMT2 gene on chromosome 14q24.3.

Associated genes (1):
- tw (twisted): implicated via orthology, IEA based on POMT2 (Hsa)

Identifier: DOID:0112380
Synonyms: congenital muscular dystrophy-dystroglycanopathy with impaired intellectual development, type B2; congenital muscular dystrophy-dystroglycanopathy with mental retardation, type B2; congenital muscular dystrophy, POMT2-related; MDDGB2; MUSCULAR DYSTROPHY-DYSTROGLYCANOPATHY (CONGENITAL WITH IMPAIRED INTELLECTUAL DEVELOPMENT), TYPE B, 2; MUSCULAR DYSTROPHY-DYSTROGLYCANOPATHY (CONGENITAL WITH INTELLECTUAL DISABILITY), TYPE B2
Parent terms: is a autosomal recessive disease; is a muscular dystrophy-dystroglycanopathy type B; is a intellectual disability
